Organism: Nakaseomyces glabratus CBS 138
Source: Gene Ontology annotations
Aspect: biological process
Evidence codes: IEA electronic annotation

Genes annotated directly (1):
- CAGL0M13717g: acts upstream of or within, IEA

Further genes annotated to more specific terms (3):
CAGL0I04444g, MET6, CAGL0J10494g

GO term: adenine metabolic process
The chemical reactions and pathways involving adenine, 6-aminopurine, one of the five main bases found in nucleic acids and a component of numerous important derivatives of its corresponding ribonucleoside, adenosine.
Identifier: GO:0046083
Synonyms: adenine metabolism
Parent terms: is a purine nucleobase metabolic process
Child terms with annotated genes: adenine biosynthetic process (3)
